PMC7518384-fnagi-12-581849.nxml--HS MAP3K14
Homo sapiens, Enrichr library Rummagene kinases

Study: PMC7518384
Set type: gene sets mined from supplementary tables of open-access papers
Resource: https://rummagene.com/

Genes (21):
HSPA9 HTRA2 SETDB1 FOXO3 SOD1 ESR1 KDM6A ABCB10 NRF1 TIMM23 LONP1 SIRT3 CLPP SATB2 HSPD1 UBL5 TIMM23B BAZ2B SOD2 EHMT1 ATF5
